mmu-miR-7036b-3p
Mus musculus, DIANA-TarBase v9

Targets supported by HITS-CLIP (4):
- Arhgef3 (Rho guanine nucleotide exchange factor 3)
- Supt16 (SPT16, facilitates chromatin remodeling subunit)
- Prkar1a (protein kinase, cAMP dependent regulatory, type I, alpha)
- Tgtp1 (T cell specific GTPase 1)
